OLIG1 (oligodendrocyte transcription factor 1)
Homo sapiens, ChEA3 tissue library, endocrine glands

Content: genes co-expressed with the factor in samples of this tissue

Co-expressed genes (300):
OR7E62P, GUCA2A, RP11-627D16.2, FA2H, SEPTIN14P2, RP11-348H3.4, SOCS2P2, HCAR1, OTOP3, RP11-613E4.4, RP11-101P17.15, C9orf57, SSX11P, MT-ND6, TRIM51EP, RP11-19N8.3, CNN2P8, MT-ATP8, HMGN2P47, AC092933.3, ENTPD8, OR7E129P, RP11-775L16.1, OR7E91P, RP11-432I13.5,
TLX1, OR7E108P, FAM47DP, KANK4, OR7E121P, RP11-5G18.2, TRIM51BP, SAP18P1, RP11-123J14.4, MT-CYB, RP11-296I10.5, RP11-40A7.2, UCN3, CSTP1, SELL, SPAG6, SPATA17, TRBV26OR9-2, RP11-125A15.3, VN1R91P, RP11-430A19.2, RP1-37N7.5, SOWAHA, IFNL3P1, AC007969.4,
MRPL35P2, WFDC5, LSP1P2, AP000445.2, RP11-255M6.1, TNFRSF21, TMEM72, MPP2, RP11-38O14.5, TLX2, RPS3AP15, RP11-81M19.3, MOGAT1, AKR1C3, RP11-459D22.1, PLP1, PNMA6B, CHCHD3P1, GDA, PDE1B, SPOCK3, RP11-342M1.7, CACNG4, OR7E158P, AC108938.3,
OR1L8, OR7E116P, OR6C76, PPY, AP000867.14, RP11-510I21.1, PRRT4, DSG1, RP11-12A20.10, DCAF12L2, BRD7P6, LRRC31, HMGCS2, VN1R107P, OR7E96P, SRMS, OR7E161P, S100A14, AC087499.4, BHLHE22, PGLYRP3, CKS1BP6, IFNL2, BX842568.4, CHCHD2P4,
AC138035.3, RP11-226L15.1, ELOVL2, CTD-2323K18.3, KL, CTB-88F18.3, ENPEP, HMGB1P42, FGF19, SLC25A6P1, SLC16A13, SNRPCP16, GPHB5, PTCHD3, MTCO1P3, OR7E109P, RP11-686D22.6, PIK3C2G, RP11-165D20.1, RPL31P40, RP11-1099M24.7, SIX2, VN1R88P, SMIM23, DUX4L27,
XXBAC-BPG248L24.10, RP11-9G10.1, SH3GL2, RP11-163O19.8, AC115115.4, TRIM64FP, EPGN, RP11-124G5.1, MOGAT2, CTD-2593A12.4, RP11-50B3.1, NXPH4, CFD, RP11-529A4.12, SYT7, NLGN4X, RP11-548K12.7, BCAR1P1, RP1-172H20.4, MTCO1P5, GOLGA2P1, FAM110A, BNIP3P34, DUSP5P2, TJP3,
RP11-810K23.7, RP11-425D10.1, LYZL1, CTC-412M14.6, RP11-158D2.1, OTOR, EEF1DP6, B4GALT1, RPL23AP94, RP11-758I14.3, SLC17A5, SCUBE1, ALOX12B, OR6B2, ACE, OR10D1P, H1-0, SLC38A4, BCAP31P2, ZBBX, IGLVI-56, ENTREP2, CTD-2089O24.2, RP11-561N12.6, PLAT,
CH17-78J1.1, SPAM1, OR7E39P, RP11-761B3.1, OR7E14P, CRTAC1, NPM2, ARSH, MTCYBP24, FAM8A6P, FGF3, TUBBP5, FBP1, F7, GS1-257G1.1, RP11-542E6.3, IRF2BPL, MT-ND5, RP11-529A4.7, FAM166AP6, MTCO3P43, KRT76, RP11-162O12.1, KB-1042C11.1, SNRPGP12,
ATP6V1G1P2, RP11-147B8.1, AC009474.2, NPY4R2, ELOCP28, RPL23AP68, YBX2P1, BX842568.2, IGLJCOR18, BCAR1P2, NUCB2, RP11-686D22.2, GSC2, RP11-478H13.4, GSTM3P1, RP11-13A1.2, COL26A1, IGFL1P2, RPL7P54, AMBN, ST14, DMRT3, RP5-837O21.2, RP11-1112G13.3, TACC1P1,
TOPAZ1, AC084121.14, IRX1P1, STAP2, RP11-554D14.3, DDX43P3, RP11-639E23.1, RP11-598D12.2, RP11-382B18.6, OR7E157P, DPYSL4, RP11-45H22.1, CAPG, RP11-101K23.1, MT-ND3, XAGE3, MTUS2, TINF2, HIRAP1, GRXCR2, STH, RP11-1134I14.6, RP11-69L16.6, FTLP12, EPO,
TM4SF5, BNIP3P23, HPDL, CEP57L1P1, RP11-973N13.5, ILDR1, RP11-34P1.4, PCDHA14, LINGO1, KRTAP29-1, ISCA1P6, EPHA7, MTATP6P17, AC079448.1, DBI, RAB6B, RP4-771M4.2, AVPR1B, AF186192.5, AMELY, TMEM244, PCMTD1P2, RP11-666A20.3, ATP6V0CP2, GLP1R,
KB-1125A3.13, RP11-490D19.8, RP11-26H16.4, RP11-342M1.6, RP11-747H12.7, TMT1AP1, RP5-991C6.2, TRAPPC2P2, HSPE1P14, RP11-428G5.1, SGK1, IGLVIV-59, CAPZA3, PRR13P3, SNAP23P1, CABCOCO1, SOCS5P5, DYNLT3P2, RP11-242D8.2, MTND3P25, RP11-359H3.4, CDC14C, MELTF, RASL11B, RP11-216P16.6
